Organism: Vibrio natriegens ATCC 14048
Source: iModulonDB, dataset precise104
Method: independent component analysis of an RNA expression compendium
Expression variance explained: 0.75%

Member genes:
- PN96_RS03610: hypothetical protein
- PN96_RS17505: glycine zipper 2TM domain-containing protein [Function unknown]
- PN96_RS17520: copper resistance protein NlpE N-terminal domain-containing protein [Cell wall/membrane/envelope biogenesis]
- PN96_RS23045: hypothetical protein

iModulon: UC-1 iModulon
Function: Unknown
Category: Uncharacterized
